# PMC7462863-41467 2020 18186 MOESM13 ESM.xlsx-Suppl Data 11-Supplementary Data 11 Driver Genes NOT Found In The Mongolian Cohort Compared With Previous HCC Studies NR4A2

Organism: Homo sapiens
Source: Enrichr library Rummagene transcription factors
Set type: gene sets mined from supplementary tables of open-access papers
Resource: https://rummagene.com/

Genes (257):
GRM8, ATAD3A, VPS13B, ARAP1, ADH1C, TMEM170A, UBR3, ATM, TSC1, AXIN1, COL7A1, VCAN, JAK1, KRTAP5-7, USP25, FCRL2, NUP98, MACROD2, ANO1, USH2A, SUPT6H, ASH1L, SDK2, GPR158, BLTP1,
F8, TTC28, RPTOR, GPKOW, EPS15, ANKRD12, ARID2, HNRNPA2B1, CRACDL, ESRRG, TAF1, ATP10B, FLT4, RYR1, IGSF10, G6PC1, HNF1A, PLCE1, DNAH12, ATAD3B, ERRFI1, ZFPM2, CFAP46, KIF21B, COL5A1,
HGF, EPB41L3, NFE2L2, ZNF638, MACF1, PRKACA, RP1L1, GMIP, A2M, BAZ2B, IGHMBP2, CCNE1, MAP1B, IRF2, SF3B1, PKHD1, EEF1A1P5, KEAP1, IDH1, H1-2, HNF4A, NSMCE2, FAT4, PEG3, AKAP9,
TMEM51, FGA, SYNE2, BRD7, ARID1A, DSP, ANGPT1, SLX4, ERGIC1, NAV3, PCMTD1, ZFHX4, SLIT3, COL5A3, MUC2, CFH, ZNF292, COL16A1, ANK3, SETD2, PTPRD, FGF4, PTPRB, AHCTF1, KAT6A,
PTEN, MED13L, LZTR1, HUWE1, COL3A1, ITGAD, TAF1L, ADH1B, KIF1B, NF1, MORC3, SLC10A1, DAPK1, ZNF469, CUL2, ASXL1, MAGEC2, PRKDC, FRAS1, KALRN, PML, ATAD3C, SELPLG, SPEG, SMC3,
ITSN2, TERT, COL6A3, BRD9, IL6ST, PTPRN2, PDE4DIP, DOCK2, GSDMC, MTAP, AR, HAS1, WNT10B, TBL1XR1, NTRK3, JMJD1C, NUP205, CDKN1A, CPS1, WWP1, LCT, SPTB, LTO1, PIK3CA, DMD,
TPCN2, FGF19, THRAP3, MAP2, WNT3A, PSIP1, CHD7, AZIN1, CNOT1, BRINP3, ZFHX3, ADH1A, ATP13A1, PLEC, ZNF521, KRTAP5-10, CACNA1H, NCOR2, TTLL2, APC, CDKN2A, FBN1, CPA2, RPL22, CYP2E1,
PTPRQ, CREB3L3, GALNT17, ADCY2, FAM120C, CDKN2B, GJA1, SMARCA4, ZNRF3, SEMA6D, SRCAP, RYR2, UNC13A, DST, PAPSS2, ATP10A, CREBBP, MUC17, PTPN3, NCOR1, FASN, NRAS, KRTAP5-2, RPS6KA3, LAMA2,
IGSF3, SETDB1, CACNA2D4, SMARCA2, MYOM2, PBX4, PBRM1, CCND1, TSC2, USP34, KRAS, MEN1, TCF7L1, COL12A1, PCSK5, ROR2, GPATCH4, EPHA4, TCF7L2, ZIC3, OTOP1, FNIP1, PCF11, JAK3, CLTC,
CS, DCHS1, WDTC1, KDR, COL1A2, WDFY4, MEF2C, SCN5A, ZNF235, NBEAL2, FN1, MAST4, CACNA1F, BAP1, ACVR2A, KNTC1, CD109, FGF3, PER3, SACS, SMCHD1, GPAM, GXYLT1, KIF26B, NBEA,
DNAH3, EEF1A1, MAP2K3, DSCAM, FCRL1, CDKN1B, ADRA1A

Study: PMC7462863
